Cellular bud
Homo sapiens, Enrichr library Jensen COMPARTMENTS

Set type: proteins located in a subcellular compartment
Resource: http://compartments.jensenlab.org/

Genes (34):
ANLN, TOX, PTS, CDC14A, CA2, PIK3C3, RGCC, RBL2, CA6, FOXG1, CETN3, SEPTIN7, WHRN, SLC12A7, CDC42, EIF4G2, USH2A, FMN1, NUP85, PLEK, ITPR1, PTCRA, TBCA, CELA1, SUGCT,
SUPV3L1, SMARCB1, CELA3B, GBA1, PABPC1, NIM1K, CDK1, DLD, PTPA
